# TYK2

Organism: Homo sapiens
Source: Harmonizome dataset Pathway Commons Protein-Protein Interactions
Set type: interacting protein
Association: protein-protein associations from low-throughput or high-throughput protein-protein interaction data
Measurement: association by data aggregation

tyrosine kinase 2. This gene encodes a member of the tyrosine kinase and, more specifically, the Janus kinases (JAKs) protein families. This protein associates with the cytoplasmic domain of type I and type II cytokine receptors and promulgate cytokine signals by phosphorylating receptor subunits. It is also component of both the type I and type III interferon signaling pathways. As such, it may play a role in anti-viral immunity. A mutation in this gene has been associated with hyperimmunoglobulin E syndrome (HIES) - a primary immunodeficiency characterized by elevated serum immunoglobulin E. [provided by RefSeq, Jul 2008] (NCBI Entrez Gene Database, 7297)

Genes (294):
AAK1 ABL1 ABL2 ACAD11 ACOX3 ACTB ACTN4 ACVR1 ACVR1B ACVR2B ADAM28 ADCK1 ADK AFF4 AHRR ALDOA ALK ALPK3 ANAPC5 ANAPC7 ANP32A ANXA2 AP2A1 AP2B1 AP2M1
ARAF ATAD3B ATF2 ATM ATP5F1A ATP5F1B ATP5F1C ATR AURKA AURKB AXL AZI2 BCR BLK BMP2K BMPR1A BRAF BRD3 BRD4 BTK C2CD5 CAD CAMK2A CAMK2B CAMK2D
CAMK2G CAMKK2 CBL CCNH CDC42BPA CDK1 CDK12 CDK13 CDK2 CDK3 CDK5 CDK7 CDK9 CLK1 COPS5 COQ8A CRKL CSK CSNK1A1 CSNK1A1L CSNK1D CSNK1E CSNK1G1 CSNK1G2 CSNK1G3
CSNK2A1 CSNK2A2 CSNK2B DCK DCTPP1 DDR1 DNM2 DOK1 DOK2 DYRK1A EIF2AK1 EIF2AK2 EIF2AK4 EIF3J ELP2 EPHA2 EPHA5 EPHA7 EPHB1 EPHB2 EPHB3 EPHB4 FER FES FGFR1
FGR FRYL FYN G3BP1 GAK GAPVD1 GFPT1 GHR GRAMD1A GSK3A GSK3B HCK HIPK1 HNRNPU HRNR HSP90AA1 HSP90AB1 IFNA1 IFNA10 IFNA14 IFNA16 IFNA17 IFNA2 IFNA21 IFNA4
IFNA5 IFNA6 IFNA7 IFNA8 IFNAR1 IFNAR2 IFNB1 IGF1R IKBKE IL12RB1 IL13RA1 IL1B IL4 IL6ST INPPL1 INSR IRAK1 IRS1 IRS2 JAK1 JAK2 JAK3 JAKMIP1 KHDRBS2 KIT
KLF10 LCK LIMK1 LIMK2 LNX1 LSM14A LYN MAP2K1 MAP2K2 MAP3K1 MAP3K11 MAP3K2 MAP3K3 MAP3K4 MAP4K2 MAP4K3 MAP4K5 MAPK1 MAPK14 MAPK15 MAPK3 MAPK6 MAPK8 MAPK9 MARK1
MARK2 MARK3 MARK4 MAX MELK MERTK MLLT1 MNAT1 MST1R MTOR MYC NCK2 NEK11 NEK9 NFKB1 NFKB2 NFKBIA NLK NOS2 NQO2 NTRK1 NUAK1 PAK4 PDE4A PDGFRB
PDHA1 PDPK1 PHKG2 PIK3C2A PIK3CA PIK3R1 PIP4K2C PKMYT1 PKN1 PKN3 PLAUR PLK1 PLK4 PRKAA1 PRKAB1 PRKAB2 PRKCA PRKCB PRKCD PRKCG PRKCQ PRKD2 PRKDC PRMT5 PTAFR
PTK2 PTK2B PTPN1 PTPN11 PTPN18 PTPN6 PTPRC PTPRE RACK1 RELA RELB RIPK2 ROCK2 RPS6KA1 RPS6KA2 RPS6KA3 RPS6KA4 RPS6KA6 SACK1A SEC16A SGK1 SHC1 SIK2 SIK3 SIVA1
SLK SOCS1 SOCS3 SPEG SRC SRRM2 SSB STAM2 STAT1 STAT2 STAT3 STAT4 STAT5A STAT6 STK16 STK4 SYK TAF1 TANK TAOK1 TAOK3 TBK1 TBKBP1 TEC TESK2
TGFBR1 TK1 TMEM94 TMX1 TNFRSF14 TNIK TNK1 TNK2 TRAF2 TRIM28 TTN TUBA1B UBC UBE2F ULK3 VAV1 WEE1 XRCC5 YES1

Link: http://www.ncbi.nlm.nih.gov/gene/7297
